glial cell (sensu Vertebrata)
Danio rerio, Alliance of Genome Resources curated wild-type expression

A non-neuronal cells of the nervous system. They not only provide physical support, but also respond to injury, regulate the ionic and chemical composition of the extracellular milieu. Form the myelin insulation of nervous pathways, guide neuronal migration during development, and exchange metabolites with neurons. Neuroglia have high-affinity transmitter uptake systems, voltage-dependent and transmitter-gated ion channels, and can release transmitters, but their role in signaling (as in many other functions) is unclear.

Identifier: ZFA:0009147
Synonyms: glial cells (sensu Vertebrata)
Parent terms: is a glial cell
Child terms with annotated genes: immature Schwann cell (3); macroglial cell (56); myelinating Schwann cell (8); perineuronal satellite cell (2)
Aspect: zebrafish anatomy

Genes expressed here (4):
- mag (myelin associated glycoprotein): (Larval:Protruding-mouth, RNA in situ) PMID:23328254
- foxd3 (forkhead box D3): (Hatching:Long-pec, RNA in situ) PMID:21931719; (Pharyngula:Prim-5, RNA in situ) PMID:33268356
- mbpa (myelin basic protein a): (Larval:Day 5, RT-PCR) PMID:31868592; (Larval:Day 5, immunohistochemistry) PMID:21931719
- wnt9a (wingless-type MMTV integration site family, member 9A): (Pharyngula:Prim-25, RNA in situ) PMID:20566374; (Hatching:Long-pec, RNA in situ) PMID:20566374; 1 more

Further genes annotated to more specific terms (59):
abhd12, adgrg6, cahz, cldnk, clrn1, crb2a, dnajc2, egr2b, elovl2, erbb3b, gdf10a, gdf10b, gfap, gjd2a, gjd2b, glula, grik2, grm5a, grm5b, hepacama, hes1, hspd1, mbpb, mdka, mirlet7f,
mmp2, mpz, myrf, neurog1, nkx2.2a, notch1a, notch1b, notch3, olig1, olig2, opn9, panx1b, pax6a, plp1a, plp1b, prdm13, ptf1a, rlbp1a, rnf41, rpe65c, rtn4a, rtn4b, scn1bb, serpine3, slc1a2b,
sox10, sox2, stil, swap70b, tgfb3, ush1c, vim, vsx2, znf488
